T-helper 17 cell differentiation
Homo sapiens, miEAA, miRPathDB GO Biological process mature

microRNAs (3):
hsa-miR-223-3p hsa-miR-200a-3p hsa-miR-21-5p
